Organism: Homo sapiens
Source: Harmonizome dataset GeneRIF Biological Term Annotations
Set type: biological term
Association: gene-biological term associations from literature-supported statements describing functions of genes
Measurement: association by literature curation

Genes (31):
- ANKS1B (ankyrin repeat and sterile alpha motif domain containing 1B)
- ANXA2 (annexin A2)
- CASR (calcium sensing receptor)
- CHST6 (carbohydrate sulfotransferase 6)
- COL4A4 (collagen type IV alpha 4 chain)
- CXCR2 (C-X-C motif chemokine receptor 2)
- FGF21 (fibroblast growth factor 21)
- FGFR1 (fibroblast growth factor receptor 1)
- ITGA11 (integrin subunit alpha 11)
- ITGAV (integrin subunit alpha V)
- ITGB1 (integrin subunit beta 1)
- KIF2C (kinesin family member 2C)
- KLB (klotho beta)
- LGALS1 (galectin 1)
- LGALS9 (galectin 9)
- MAPRE1 (microtubule associated protein RP/EB family member 1)
- MAPRE2 (microtubule associated protein RP/EB family member 2)
- MAPT (microtubule associated protein tau)
- NHERF1 (NHERF family PDZ scaffold protein 1)
- NHERF2 (NHERF family PDZ scaffold protein 2)
- NUF2 (NUF2 component of NDC80 kinetochore complex)
- PF4 (platelet factor 4)
- PIK3C2A (phosphatidylinositol-4-phosphate 3-kinase catalytic subunit type 2 alpha)
- PLK1 (polo like kinase 1)
- SKA1 (spindle and kinetochore associated complex subunit 1)
- TGFB1 (transforming growth factor beta 1)
- TGFBI (transforming growth factor beta induced)
- TRIM5 (tripartite motif containing 5)
- TUBE1 (tubulin epsilon 1)
- VDAC1 (voltage dependent anion channel 1)
- VPREB1 (V-set pre-B cell surrogate light chain 1)

Gene set: lattice
